# developmental and epileptic encephalopathy 117

Organism: Rattus norvegicus
Source: Rat Genome Database disease ontology annotations
Evidence codes: ISO sequence orthology

A developmental and epileptic encephalopathy that is characterized by global developmental delay, hypotonia, delayed walking or inability to walk, and variably impaired intellectual development with poor or absent speech and that has material basis in heterozygous mutation in the SNAP25 gene on chromosome 20p11.

Genes annotated directly (1):
- Snap25 (synaptosome associated protein 25): ISO from OMIM; ISO from ClinVar PMID:15044754

Identifier: DOID:0110683
Synonyms: CMS18; congenital myasthenic syndrome 18; congenital myasthenic syndrome 18 with intellectual disability and ataxia; DEE117
Parent terms: is a autosomal dominant disease; is a physical disorder; is a developmental and epileptic encephalopathy; is a congenital myasthenic syndrome
